histone H3K9 monomethyltransferase activity
Gallus gallus, Gene Ontology annotations

Catalysis of the reaction: L-lysyl9-[histone H3] + S-adenosyl-L-methionine = H+ + N6-methyl-L-lysyl9-[histone H3] + S-adenosyl-L-homocysteine. This reaction is the addition of a methyl group to the unmethylated lysine residue at position 9 of histone H3, producing histone H3K9me.

Identifier: GO:0140948
Synonyms: histone H3K9 monomethylase activity; histone lysine N-monomethyltransferase activity (H3-K9 specific)
Parent terms: is a histone H3K9 methyltransferase activity
Aspect: molecular function
Evidence codes: IEA electronic annotation

Genes annotated directly (3):
- ASH1L (ASH1 like histone lysine methyltransferase): enables, IEA
- EHMT1 (euchromatic histone lysine methyltransferase 1): enables, IEA
- MECOM (MDS1 and EVI1 complex locus): enables, IEA
